# blastocyst formation

Organism: Homo sapiens
Source: Gene Ontology annotations
Aspect: biological process
Evidence codes: IEA electronic annotation; ISS sequence or structural similarity

The initial formation of a blastocyst from a solid ball of cells known as a morula.

Genes annotated directly (4):
- ZP3 (zona pellucida glycoprotein 3): involved in, ISS
- FURIN (furin, paired basic amino acid cleaving enzyme): involved in, IEA
- PRICKLE2 (prickle planar cell polarity protein 2): involved in, ISS
- WDR74 (WD repeat domain 74): involved in, ISS

Further genes annotated to more specific terms (9):
CNOT3, CNOT2, CNOT1, TFAP2C, TET1, SRF, HAND1, HOPX, NR5A2

Identifier: GO:0001825
Parent terms: is a anatomical structure formation involved in morphogenesis; part of blastocyst development
Child terms with annotated genes: inner cell mass cell differentiation (3); trophectodermal cell differentiation (6)
